Cytosolic glutamine-ctg transfer rnas (TRNA-C-GLN-CTG)
Drosophila melanogaster, FlyBase gene groups

Identifier: FBgg0000424
Parent terms: subgroup of Cytosolic glutamine transfer rnas (TRNA-C-GLN)

Members (8):
- tRNA:Gln-CTG-1-1 (transfer RNA:Glutamine-CTG 1-1)
- tRNA:Gln-CTG-2-1 (transfer RNA:Glutamine-CTG 2-1)
- tRNA:Gln-CTG-2-2 (transfer RNA:Glutamine-CTG 2-2)
- tRNA:Gln-CTG-2-3 (transfer RNA:Glutamine-CTG 2-3)
- tRNA:Gln-CTG-2-4 (transfer RNA:Glutamine-CTG 2-4)
- tRNA:Gln-CTG-2-5 (transfer RNA:Glutamine-CTG 2-5)
- tRNA:Gln-CTG-3-1 (transfer RNA:Glutamine-CTG 3-1)
- tRNA:Gln-CTG-4-1 (transfer RNA:Glutamine-CTG 4-1)
